Curated Gene Ontology annotations of one organism
Evidence codes: IPI physical interaction

protein binding (molecular function, GO:0005515)
- ORF44 (Tegument protein): enables, IPI with UniProtKB:E5LBX2 PMID:19730696
- ORF 25 (DNA packaging protein): enables, IPI with UniProtKB:H2A1V9 PMID:19730696; enables, IPI with UniProtKB:U5TQC3 PMID:19730696

Organism: Human alphaherpesvirus 3
